# Motor Cortex-cluster-PAX6+ FREM2+ Layer 2 GABAergic Neuron

Organism: Homo sapiens
Source: Enrichr library Azimuth 2023
Set type: marker genes of a cell type
Resource: https://azimuth.hubmapconsortium.org/

Genes (9):
DOCK8, YJEFN3, PDE3A, NR1H4, GRIK1, FREM2, IGFBP7, PCLO, PAX6
